Organism: Mus musculus (genes given as human orthologs)
Source: ChEA3, ENCODE ChIP-seq library
Content: genes bound by the factor in one ENCODE ChIP-seq experiment

Putative targets (1654):
SPATA3 SDF2L1 ERCC4 MAT2A B3GNT3 PDE4A MRPS14 TRMU ATXN3 BIVM DOK7 FOXE1 NEK5 ADCY5 CENATAC BEND6 WBP2 NDUFV1 GFM1 RAB3IP SCPEP1 ST6GAL1 MELTF POLR2J ZBTB41
MAP2K1 XYLB YTHDF2 MED15 USB1 EML3 DNMBP TMEM220 RTL1 EFCAB6 RETREG2 INPP1 HDAC1 MEGF8 ADPGK ACOT11 GPR4 TCTN3 GGCT DECR2 TMEM232 MIR432 TMEM242 CENPB ZFP2
MRPL11 SLC4A8 TCERG1 KANSL1 FUCA1 SPAG6 CCDC142 ECT2L RNF8 FAM156A SH3PXD2A MAPK14 MIR136 NRARP SNAPC5 NDUFAF4 AURKAIP1 IRF9 IFIT2 TIGD2 CALY GLI2 UCP1 RPL11 PTCH2
FCHSD2 CHRNA7 ZMYM2 YARS2 KCNIP2 RASGRP1 NAA20 ESCO1 ANTXR1 NUB1 KISS1 C1QL1 RNF216 SYT13 SCAF8 RABIF ZZZ3 UQCC5 MAP3K3 BCL2L11 THAP11 SYBU AMFR ASS1 EDAR
COG2 SYNM TRAF6 MCIDAS GPHA2 BRK1 PRRG4 ASB6 B9D1 STEAP1 PCDHGA10 TMEM141 HTR7 OCRL MAP3K5 POLR3E SNORA61 ZNRF1 TCHP POPDC1 MRAP2 MBOAT2 LNX2 S100A6 STK40
TONSL FGD2 THAP2 FGFBP3 EFCAB14 XTBD1 EHD3 ALKBH7 KYAT3 CHKA BECN1 SEMA3D PPP2R2D FLRT3 SLC35E4 ELMO1 PEX1 NUS1 ARL8B MSRB2 BDH2 TADA2B ADCY2 RCC2 MIDN
P4HA1 MGST3 FBXL13 HMCN1 PTPRE CNTRL IRX6 MIR1199 CACNG7 ADAP1 LRWD1 GYS1 C1QL2 PSMD6 TMEFF2 SETD2 PDS5B WNT7A EPHB3 NSG2 TAFA3 EIF2AK1 MAST1 TERT AMDHD1
CSNK2A2 SAMD4B GNAS YTHDC2 ZCCHC4 CDK20 PAFAH2 KCTD8 ATRNL1 SHISA3 DDX27 PAXBP1 DENND10 TRIM46 ETS2 PTCHD4 SRP9 CARMIL1 GHR TMEM208 SSR4 SLC4A2 RAB24 CNPPD1 PLA2G1B
TSC22D3 CCDC59 NDUFAB1 MRPS33 NDUFA3 CACNA1H ITGA4 DESI2 ALPK1 FBXO6 KLHL24 CTSO TLCD5 PXYLP1 YDJC CEBPB BRD7 CCNA2 PCDHGA4 NDST1 NHEJ1 FOXJ1 FAM124A BBC3 LY6G5B
EMP2 MED12L PSMD1 DAZL SULF2 RNF141 MRPS16 MMRN2 VSTM2L PIP5KL1 GPR156 HOXC10 PEG10 REC8 IRAK1 TANGO6 TMEM92 SLC25A1 IFT46 HMG20B LIMD1 PTGFR MDM2 TOX4 PFN4
IFT38 DNLZ ATP8B3 SRXN1 CEP135 USH1G ZC3H12B PNISR ZC3H15 MSL3B RAMP1 N4BP2L2 REPS1 NOMO1 PHLDB2 PLK2 HCRTR1 PPARG FHIP2A ZNG1A BOLL HOMER3 RSPH6A TAL2 INTS1
SLX1B TCAF2 SACK1D ALKBH4 NARF COL27A1 FAM78A MIR148B ING5 MIS18BP1 UCHL3 WIPF2 PLA2G2D DNAJC12 SNORD110 PIK3R5 PCDHA12 DENR PCDHGA9 PCDHGB1 PCNT PTPN20 GABRG3 LHFPL6 GOT2
PSMC4 C1GALT1 FNTB FRS3 GAREM1 ABHD14B DHX34 PHYH NPC1 RABGGTA SLC7A7 PHLDB1 NDUFB10 IL18R1 DUSP23 P3H4 PLXNC1 MKRN2 RGCC PNMA1 FADS2 RBM15B PARD3 CUTC KIF23
CDC73 ATAD2B CRISP2 TTC34 NOL4 USP9X PDGFRL ALCAM SLCO2B1 RPS29 GJA4 CDK16 SH3GLB2 TAFA5 NRXN1 NIT2 DLGAP4 IKBKG SYN3 HDDC3 PGGHG CRTAC1 RAB29 SLC33A2 SEMA5B
ACTN2 GDF7 ARL4D MMP17 POU5F2 RYR2 C1QL4 NDUFA12 PLD2 TRIM65 ATG16L1 PABPC4 ELOB MRPL23 FOXA3 RFFL ABCA2 USP27X TCF7L1 HNRNPDL ARF5 CPN1 SNHG11 MDGA1 TRRAP
TRIM2 KCNH4 SCGB1C1 NR1I4 ADAM32 CMTM5 RPL36 CST6 RFC3 HIC1 PPFIA3 PIR EHD2 F3 CLEC2D DNER DVL3 PALS2 MAPK9 TAP2 BYSL TPPP3 EEIG2 NECAB2 PLEKHG2
FAM151B TMEM200A MRM1 SSTR4 ELOVL2 CCNB1 ABCA3 WDR41 PKNOX2 BSCL2 RAE1 CXCL3 CPE MROH5 PRXL2C SNORD99 LTBP1 VAV2 UGGT2 EXOC6 OLFML2A GRK2 POLR3GL PCDHA9 TRPA1
MIR759 TMX2 PSMB5 SATB1 SGPL1 KCTD12 TRPC4AP ZFP90 SACS GPR162 RBPJL GIMAP8 ZSWIM7 CAPN2 C1QA LIMK2 CBLN1 RRM2 CNTNAP3 PCDHB15 VIPR1 TOR1AIP1 RPP30 PLCB1 FRG1
SYCP2 RTN4R SMC3 ST6GALNAC5 TOMM40L SLC12A5 ADRA2B XPO1 SNORA44 DHX37 TBX18 SGSM1 AP4E1 PLA2G4E SH2B1 RAMAC RNF144A FAM219A ZDHHC6 TDRD12 CUL4A FBXO42 TFDP2 SLC61A1 GTF2H2
PKN3 TJP2 CDK17 NR2C1 TUBB2A TEKT5 GRK5 PRELID1 PPA2 PCDHB6 MLST8 NCKIPSD PTPRR MYO1B FAM220A ABCD4 PER2 ARMCX6 LACC1 ADCY7 GULP1 MTF1 CRYBA2 NEU1 MLLT1
PCSK7 PREP NRG2 PDE8B FKBP2 SBK2 PCDHA6 MFSD6L RPL26 AHCYL1 TSFM MAD2L2 MYO1D ZFP64 RNF150 RUFY4 CAPN5 UTP6 ANP32B MRPL33 MYLIP SIRT7 LAMA1 STOML1 NOXA1
PCDHGA3 CFAP184 TNFRSF11A MED11 PCDHA4 FANCE HJURP PGAM5 IDH3G SPHKAP ASB4 ITGA10 ANKRD13D LYZL4 SPAG1 MIR149 ASCL4 CEBPA ANKRD6 COMT EXD2 N4BP2 FXR2 GLRA1 DDX41
ATP6V1G2 UBE2L6 ADAM17 SPTY2D1 GBX1 ITGA8 ADNP2 ASNS LPCAT4 MTMR6 CEP85 PCDHA3 CD47 AADAT MEF2D PIP5K1B SLC18A3 PHLPP1 SGF29 THBS1 ERFE DRC2 UBE2O BAMBI NOC3L
COL23A1 TTPAL ATP6V1D UCHL5 TOX CHKB EREG PAQR8 ALMS1 RND2 ROBO1 PPIP5K2 FGFR2 EIF2S1 PDLIM7 NR1H3 ZGLP1 RAB6B NELL2 NIFK PIPOX TOMM20L RBMXL2 CALCOCO2 CMTM3
MRPS28 CTCF AP5B1 MDP1 MARK4 EID2B ICAM4 TACR1 DDT SPOPL PLPP2 H1-10 OLIG2 TOMM22 DAPK2 ATCAY DDX24 IQSEC1 LIG4 RNF181 IGFBP7 TMEM201 FBXL9P ENDOV G0S2
CCDC102A NCK1 SCARA5 MTHFD2 RPLP0 ZFC3H1 TAPBP SH3KBP1 POLR2H MTHFD1L ERMP1 DHFR APP NOB1 RPS15 RNF214 MATN2 MLF2 LAMC1 RFC5 VAMP5 HOXD10 ELFN1 LIPT2 ZC3H14
TMEM134 PRPF18 CEBPD SMIM12 SOCS1 H1-9P RRP9 KRT8 AARS2 SIK1 MRPL38 NKD2 USP42 POLD1 ADORA2A DEF6 CYRIB RPL27 TCAM1P RGS6 UBQLN4 EDN1 PSMD8 COIL NRXN2
ADRA2C POLM RPL10A PCDHGB4 SMIM8 CNNM2 CNTFR PCBP2 BTC RNF207 DEF8 MIPEP RTN4 RAB1A NFKB2 MAP4K2 TIMCC RHOT1 PLAAT5 PIGQ KLHL11 ANKRD52 TMEM14A CRBN PLA2R1
LIX1 AQR RRS1 SYNJ2 GNPDA1 PRKAG3 PPIF MRPS12 PSMC6 GSTM1 SULT4A1 SELENOM FARP1 GSTO2 SGCE MYL6 CD300LG SLC30A5 TTC21B EIF5B NAPRT CCBE1 MAP4K5 WDR37 ZFP41
IPO9 NUDT8 PTPN9 ROM1 FOXD2 TTLL6 BAK1 AMIGO3 PGAP2 KCNJ6 SCN8A BOLA3 HM13 SLC25A45 DOCK3 KCTD18 GLIPR1L1 B4GALT6 MAPKBP1 TM7SF2 SLC4A3 OVCA2 DDX46 RAB32 MIF4GD
TAFA2 H3-3B HMGCS2 IL20RA ALDH1A2 GPR39 ADH1A TPBG FAM228B METTL21A VTI1A BACE2 ALDH5A1 CGNL1 AAMDC RPL36A PCDHA1 YAE1 FNTA LGR5 NOL11 NGDN NXNL2 SCARNA2 ATL1
CGREF1 CCDC38 HARS2 GAA NDUFS8 DBNL PDXDC1 DAB1 FGD6 ATXN2L MED19 GOLGB1 DUSP28 RFC2 TFEB DCTPP1 RPRM TMEM82 PRKAG1 NKPD1 CELF1 ASF1B PALM SNAI1 HOXA10
SLC23A1 DNAJC7 S100A1 MYO5B TGFB3 ARVCF PINK1 COPG1 HDAC10 RAI1 RPP14 MTHFD2L MTERF1 NDUFA6 CPSF1 RHOQ RUSC2 CTCFL NME6 CYB561 PAK1 PMM1 SF3B2 MBD1 SIK3
DLL3 HARS1 MEI4 ARL4A CLCN3 HS1BP3 GDPD2 SLC25A37 BAZ2A PRP4K RAB2B ITPK1 CIZ1 PTHLH PCDHB8 SMIM1 MIR187 TMEM65 SLC37A1 OXCT1 SORL1 STAU2 SNAI2 PXN VTA1
LIMK1 FAM222A PSMC3IP PRKAB1 PCDHA10 GATB PCDHB12 HUNK UPF3A SLC47A2 DNMT3A PPM1H ELAVL4 WDFY2 ROR2 NDUFS2 STPG1 PLPP5 ECHDC1 RNF215 FXYD7 MEGF10 LPAR3 PCDHB2 EIF3F
PEAR1 SNORA16A CACHD1 METTL2A GREB1L APEX2 TBC1D25 PPP2R5B SERTAD1 REXO1 HAPLN2 CDKN2B FPGS LAMC3 SETD7 TGFA HS3ST5 TGFB1 TAF1C CLDN1 PARP3 MTFP1 POLR1F RELT DNAJC11
CTSA PCDHB17P MFSD8 CHRM4 DUSP8 SLC9A1 USP2 MAPK3 HASPIN IL27RA ACSS2 SLC37A2 RNF43 STK32B PLEC RAB27A STK4 PPP1R14A CNPY1 EIF2B4 LMTK2 YWHAG FLII CBR3 AGO2
APBA2 FYTTD1 RBM45 COX15 CDS2 UTP25 NECAP2 KCNH5 FDXACB1 TIRAP RFLNB PCDHA5 CHST7 TTC33 MYO1H STX3 TLR2 BBS10 EXOG SPR CIAO3 TMEM106C ROR1 MCTP1 NABP2
KDM1A CREG2 HCN3 UTP3 ZC3H7A RAPGEF3 RPL37 GPR37L1 IFNB1 ADPRHL1 PDE5A XRN1 ILDR2 NKIRAS2 MGAT5B ANK1 CAMTA1 CNN3 OMA1 CDC42BPG AP5S1 SLC2A1 SHCBP1 FAF2 PHLPP2
TRAF5 SLC35D2 RWDD3 THEM6 RMND5B TREX1 FOXL2 TARS3 ABTB1 MOB3B SAT1 ABR IQGAP2 TMOD4 PCDHGA1 RNASEL PGBD1 PHKG1 PLEK2 ELAC1 FCHO2 SEMA3G STIM1 STX1B PPEF2
NOP14 EEF2K ADAR PPM1F MIR718 FLNB ZBTB33 DTD1 PCDHGA7 ALPL SLC9A4 ABCB4 KCTD6 AIPL1 PCDHGB5 SH3BP5 RUFY2 CACYBP CORO1C WWOX RRAGA LIPG PCDHGA5 ADAMTSL5 OTUD3
PSMD11 AFAP1L2 NT5C1A EHD1 RPS17 KCNK15 FAM234A SPNS2 NME1 SNRNP25 ADRA1B SNX33 MEIS3 CCDC126 GDA RINT1 SNCB POU2F1 DAGLA MAP3K15 LRRC24 TXNRD2 RNF14 AUP1 ST3GAL1
SYS1 CREB3L1 SLC25A38 ELF4 TBC1D4 PEG13 DDB2 SPEF2 AIP SFRP4 UBE2QL1 CHD9 SLC26A6 FADS6 ADD2 TPGS1 ERICH2 GJB2 SDC1 CXCR4 SOX8 TIMM21 YLPM1 RAB12 NOP10
PCDHGC3 ATP7A CPNE2 NHLRC3 HIBADH SCARB2 NT5C DGCR6 PPL XRCC5 PCDHB10 ARL15 DIRAS2 NIPAL3 DBT R3HCC1L NUDT17 VWCE BRWD3 COQ8B CFAP43 CASK SWSAP1 OAT POU2F3
LPCAT3 AP1B1 PDGFD ARHGEF39 ADAMTS8 PLCB3 TMEM62 NLRX1 TMEM45B NEUROG3 ERC2 CD55 TIMM22 RHOV HSD3B7 UBE2I PPP2R2A LSM4 SKIC8 MARS1 HOXC5 WDR18 SNX17 MAP7 ASAP2
DLG3 JAK2 PEX5L SMARCC2 PARP16 MRPS25 SACK1E DDX20 CTSH RGL3 RASGEF1C LRRC71 ZSWIM5 INPP5A MYRIP PCDHA2 ASL TMEM51 POP7 BMP1 MND1 H6PD TMEM44 EPHB1 RDH10
TRAM1 ERLIN2 LIMS2 CUX1 VTI1B GAS2L1 GCN1 NHS CROCC CCDC6 PTPRM VPS4A PPP1CA PARM1 SMARCD1 FBXO32 ADCK2 SLC25A22 CARM1 PPP5C CENPS CCNJL EZH1 NOL7 DCAF12L1
PTPRVP INHBB RASAL1 TTC7B TWSG1 PAFAH1B3 CEMIP2 TRIB2 FAM171A1 UBE3D TRIO GNA14 USP51 TESMIN ARID2 SPO11 CHMP1A ABHD5 NDUFAF6 METTL25 KLHDC9 EOGT ACCS SCT GATA6
MFHAS1 TAMM41 FBXO33 ITGA9 DHX16 SESN3 BOD1L1 INTS14 PLPP6 PIGC CCDC85A NEDD4L NSMCE4A CR1L FMNL3 BTBD6 AP1AR RPP21 BACE1 SPART PRSS57 RASD1 GCC1 SHISA2 KCTD11
RPGR CAPN8 NCEH1 DPH7 PDRG1 INPP5E SLC36A1 TESK1 BPIFB1 EID2 TSPAN13 TRAPPC3 NSFL1C CAB39 GABRA5 GRIN2B SLC39A13 TRPM5 TAFA4 ABCB8 PHRF1 PIDD1 MIR3085 SF3A3 PCDHA7
RHOBTB1 CYP27A1 GLIPR2 RIPOR1 AIRE ZDHHC18 SAAL1 DST STOX1 SECISBP2 RPS20 MOCS1 KANK1 ABCG1 FSBP CCDC122 SDAD1 CAPN1 TGM2 KHK ATMIN RBP7 FAM3C ISG20L2 ASF1A
SNORA47 TYSND1 CLSTN2 PCBD2 NTRK1 RIMBP2 EXOSC6 RALGAPB PCDHB14 LRRC15 FAM3A POLR2C NDUFAF3 PCID2 PTMS TTC19 PCDHGB6 FAM43A ALKBH2 PCDHA8 GTSF1L SCRN2 PSTK ACADVL RNPEPL1
NXPH3 ABCC5 FADS1 MYC S100A13 SERPINB9 DBNDD1 HAUS7 RSF1 HELZ EXTL3 GALNT4 CNIH1 HIF1AN TAB1 PDS5A MAGEE2 ALDH7A1 ITPRIP PCDHB7 TSPAN1 SNX11 TOPAZ1 PRDM1 SFXN3
OCEL1 R3HCC1 DUSP12 KCNG2 FBXL22 GIN1 KPTN GRPR DAPK1 NRTN KCTD19 FAM133B ZYX FOXO6 CDH22 CALCA OSBPL7 SLCO3A1 RPS14 B3GLCT TNFAIP3 COX14 NEMP2 RPL38 ERRFI1
YIPF6 SPNS1 MAN2C1 ZFYVE26 DNASE1L3 NPHP3 RIPOR3 SRGAP1 HOOK2 CR2 MEAF6 PRDX1 RBBP5 GPR135 SMAP2 TSTD3P CLCN2 SLC44A3 MTUS2 DCTN1 BTBD17 FAM161A MARCHF11 RPS6KA1 PKLR
CCNC TMED2 CALB2 TPR PRSS23 AAAS PTPRU PARL ACOT2 RDH14 DGKZ NECAP1 VPS37D LY6K MAPK1IP1L RO60 AVL9 ADRA1D FBXO47 UPK3A RNU11 PCNX1 PTPN2 CAMK1D KCNJ11
NUDT1 ZDHHC1 CMTM8 RHOC GRIN3A PTPN7 MRPL39 AGO1 MREG C1RL NDUFB7 OXR1 CCNY CYB561D1 UNC45A LRIG2 UIMC1 SLC5A6 DYNC1LI2 SDK1 RNF139 TAF15 SLC52A3 SCAI MYCL
SPOCK1 TSLIG3B SYT7 DPEP3 PRR13 PCDHGB7 GPR160 LHFPL7 CDK6 FOSB PPDPF CDIPT TMED4 WDSUB1 TINF2 TMEM191C BCL7C PCDHB3 DNAJC22 SLC13A5 ACSL6 TTLL4 MIR449C TRAPPC5 CNNM3
MED23 LRRC36 PRSS38 CELF5 CERCAM SIK2 SLC12A9 IFIH1 ATP6V0D1 CDH24 BPTF MRPL17 CIDEB PCDHGA8 RPIA PAIP2 LETMD1 ERI1 GNG8 TLE3 BTBD16 NPDC1 POP5 CDC50B RGS9
MRM2 MUS81 INSYN2B APBB2 SNHG7 CSGALNACT1 NCKAP1 EOMES METTL24 DNPEP NTNG2 SNRPE CHAD UBE2E3 SLC39A8 DNAJB9 E2F5 WNT1 SLC22A23 CNEP1R1 VWA8 KRT83 METTL5 REV1 FUZ
TRPC4 RUVBL2 LRRC59 TTLL13 GALNT14 TMEM170A SUDS3 CCDC117 RBM48 TPD52L1 C1QBP ATP5PB ADSL NKAIN3 BARX2 GEMIN4 TOMM5 GET1 GIGYF1 MIR762 COL6A2 ACKR3 VEZT GGT7 DOCK8
MCPH1 DDX18 LRP2BP TFAP2A INSYN2A HOGA1 TRIM14 GCLM PRKAA1 SLC1A4 ARMC5 CYP1A1 HTR3B ZBTB39 LMBRD1 NLE1 MC1R NDUFC1 POC1A VIL1 ATXN7L1 RCAN2 SEC24B SARS2 NDUFV2
RTCA PPP6R2 RASL11A PSIP1 RRP1 ANKRD39 ARHGAP26 ITGA2 CMTM6 TENT5B C2CD4B P4HA3 TYW3 GOSR1 ECHDC2 ITGB4 NQO2 TRIB3 KRTCAP2 KIF1B FOXS1 KCNA7 TMEM67 TIMP1 MAPT
FAM171A2 WDR70 UQCC2 SFN PCDHB4 GZF1 SLC35F1 HS3ST1 PPOX CFAP100 LIN54 HPN DENND6B CRYZ CTBP1 GTPBP4 BOLA2 B3GALNT1 GLDN PIK3AP1 DUSP1 CBX2 MYO1A MMAA PCDHB11
BSPRY SUFU LRRC75A TNFRSF21 DNM1 HCN1 TMEM11 MORC1 ADM TSPAN6 INO80D PCDHGA11 MED20 POLR3A HAUS4 SYNGR1 MSH3 RHOU PIK3IP1 SCAF11 GRB14 TPH2 VAMP8 M6PR ADNP
GRK4 SLC25A5 KCNQ3 SFR1 AHRR ESS2 CAMTA2 PCDHGA2 PCDHA11 PRKCH RPL5 BCL2L13 NKX2-1 ZPBP HECTD3 RAD51D PLCL2 ICOSLG SOX15 TMED3 GNL3L WIF1 SAP25 ENTPD6 METTL25B
ITGA3 DACT2 PLXNA1 FIBIN

Experiment (factor, cell type, genome): CTCF ESBRUCE4 MM9
